Organism: Mus musculus
Source: Gene Ontology annotations
Aspect: biological process
Evidence codes: IMP mutant phenotype; ISO sequence orthology

Genes annotated directly (7):
- Cbfa2t2 (CBFA2/RUNX1 translocation partner 2): involved in, IMP PMID:25398765
- Cdx2 (caudal type homeobox 2): involved in, IMP PMID:22015720
- Gata4 (GATA binding protein 4): acts upstream of or within, ISO PMID:9566909
- Gata5 (GATA binding protein 5): acts upstream of or within, ISO PMID:9566909
- Gata6 (GATA binding protein 6): acts upstream of or within, ISO PMID:9566909
- Ptk6 (PTK6 protein tyrosine kinase 6): involved in, IMP PMID:16782882
- Sav1 (salvador family WW domain containing 1): acts upstream of or within, IMP (occurs in gut; results in acquisition of features of epithelial cell) PMID:18369314

Further genes annotated to more specific terms (21):
Dicer1, Yap1, Tmigd1, Cdh1, C1galt1, Hif1a, Src, Mir7-1, Hoxa5, Prdm1, Klf5, Yipf6, Tigar, Nkx3-2, Gsdmc2, Mamdc4, Mir203, Il6st, Spdef, Mir7-2, Arx

GO term: intestinal epithelial cell differentiation
The process in which a relatively unspecialized cell acquires specialized features of a columnar/cuboidal epithelial cell of the intestine.
Identifier: GO:0060575
Parent terms: is a columnar/cuboidal epithelial cell differentiation; part of digestive tract development
Child terms with annotated genes: intestinal epithelial cell development (19); enterocyte differentiation (1); intestinal type I enteroendocrine cell differentiation (1); intestinal type L enteroendocrine cell differentiation (1); intestinal type N enteroendocrine cell differentiation (1)
